lymphoproliferative
Homo sapiens, Harmonizome dataset GeneRIF Biological Term Annotations

Set type: biological term
Association: gene-biological term associations from literature-supported statements describing functions of genes
Measurement: association by literature curation

Genes (91):
NEWENTRY HLA-B TYK2 ZAP70 CD200 FASLG IL3RA DUSP22 PRF1 DPP4 PRAME FADD JAK2 XIAP MTHFR AZF1 CASP8 UNC13D MS4A1 IRF4 ALK CYP2C8 TRD CYP2C9 NKX2-5
CD244 MIR223 CXCL9 FSCN1 IL13 MTOR TP53 TRG CD8A CD160 KLRC1 MYD88 IL2RA JAK3 IGHV4-59 NPPB MIR26B CASP10 BRINP1 SH2D1A MST1R FAS CD81 DLL4 CD38
CD40LG ITGAE KLRC2 NFKB2 NPM1 CD274 TNFSF13B ORC4 XCL1 STAT3 CCL22 IL18 SOCS1 CCL17 TGFB1 MIF IGHE HLA-A CCL21 DNMT1 IL6 CXCL13 ABCB1 TIMP1 TCN1
TNFRSF13C KIR3DL1 IL10 KRAS TUBB3 TNFRSF8 CXCL10 SLAMF1 TNF MSH2 BRAF CDK6 CD1D IFNL3 CLU GZMB
